Organism: Homo sapiens
Source: Gene Ontology annotations
Aspect: molecular function
Further genes annotated only to more specific terms: 2240
Evidence codes: IEA electronic annotation

Genes annotated directly: enables, IEA (6):
UCP1, AKT1, AKT3, PLCD1, AKT2, NOD2

GO term: anion binding
Binding to an anion, a charged atom or group of atoms with a net negative charge.
Identifier: GO:0043168
Parent terms: is a ion binding
Child terms with annotated genes: inositol hexakisphosphate binding (4); phosphatidylserine binding (61); UTP binding (2); CTP binding (1); ATP binding (1155); GTP binding (332); phosphatidylinositol-3,4,5-trisphosphate binding (41); FMN binding (15); phosphatidylinositol-5-phosphate binding (20); AMP binding (11); GMP binding (3); GDP binding (63); pyridoxal phosphate binding (55); cAMP binding (20); cGMP binding (13); thiamine pyrophosphate binding (8); phosphopantetheine binding (1); chloride ion binding (14); carboxylic acid binding (206); dATP binding (1); dGTP binding (1); phosphatidylinositol binding (114); ethanol binding (2); cyclic-di-GMP binding (1); lysophosphatidic acid binding (8); S-nitrosoglutathione binding (1); phosphate ion binding (13); sulfate binding (5); alkanesulfonate binding (1); glutathione binding (10); ADP binding (38); inositol 1,3,4,5 tetrakisphosphate binding (5); suramin binding (2); 3'-phosphoadenosine 5'-phosphosulfate binding (10); flavin adenine dinucleotide binding (86); 2',3'-cyclic GMP-AMP binding (2); fructose-6-phosphate binding (4); phosphatidylinositol-4-phosphate binding (31); phosphatidic acid binding (25); NADP+ binding (4); NADPH binding (17); NAD+ binding (19); NADH binding (4); inositol 1,4,5 trisphosphate binding (12); bicarbonate binding (1); ADP-D-ribose binding (3); coenzyme A binding (4); acyl-CoA binding (19); phosphatidylglycerol binding (19); ceramide 1-phosphate binding (7); riboflavin binding (1); phosphatidylinositol bisphosphate binding (124); enterobactin binding (2); Ac-Asp-Glu binding (2)
